Organism: Escherichia coli K-12
Source: Gene Ontology annotations
Aspect: molecular function
Evidence codes: IDA direct assay

Genes annotated directly (1):
- topA: enables, IDA PMID:27257063; IDA PMID:27582462

GO term: RNA topoisomerase activity
Catalysis of the transient cleavage and passage of individual RNA strands or double helices through one another, resulting a topological transformation in RNA.
Identifier: GO:0140226
Parent terms: is a nucleic acid conformation isomerase activity; is a catalytic activity, acting on RNA
